Organism: Saccharomyces cerevisiae S288C
Source: Gene Ontology annotations
Aspect: cellular component
Evidence codes: EXP inferred from experiment; IBA biological aspect of ancestor; IDA direct assay; IEA electronic annotation; NAS non-traceable author statement

Genes annotated directly (6):
- APM2 (Apm2p): part of, EXP PMID:10564262; IBA
- APL4: part of, EXP PMID:10564262; IDA PMID:10564262; NAS PMID:10564262; IEA; 1 more
- APS1 (Aps1p): part of, EXP PMID:10564262; IDA PMID:10564262; NAS PMID:10564262; IEA
- APM1 (Apm1p): part of, IDA PMID:10564262; NAS PMID:10564262; IBA
- APL1 (Apl1p): part of, IBA
- APL2 (Apl2p): part of, EXP PMID:10564262; IDA PMID:10564262; NAS PMID:10564262; IBA

GO term: AP-1 adaptor complex
A heterotetrameric AP-type membrane coat adaptor complex that consists of beta1, gamma, mu1 and sigma1 subunits and links clathrin to the membrane surface of a vesicle; vesicles with AP-1-containing coats are normally found primarily in the trans-Golgi network. In at least humans, the AP-1 complex can be heterogeneric due to the existence of multiple subunit isoforms encoded by different genes (gamma1 and gamma2, mu1A and mu1B, and sigma1A, sigma1B and sigma1C).
Identifier: GO:0030121
Synonyms: HA1; HA1 clathrin adaptor
Parent terms: is a clathrin adaptor complex; part of clathrin coat of trans-Golgi network vesicle
